Organism: Mus musculus
Source: DIANA-TarBase v9

Targets supported by HITS-CLIP (4):
Actr2, Camsap2, Coro7, Diaph1

microRNA: mmu-miR-3109-3p
